Gene set: GOBP_REGULATION_OF_CYTOSOLIC_CALCIUM_ION_CONCENTRATION
Species: Homo sapiens
Database: MSigDB 2026.2.Hs, GO biological process
Description: regulation of cytosolic calcium ion concentration
Exact source: GO:0051480

Members (58):
- CACNA1D (calcium voltage-gated channel subunit alpha1 D)
- SV2B (synaptic vesicle glycoprotein 2B)
- TMEM178A (transmembrane protein 178A)
- CAV3 (caveolin 3)
- SYNPO (synaptopodin)
- TRPC3 (transient receptor potential cation channel subfamily C member 3)
- CACNA1A (calcium voltage-gated channel subunit alpha1 A)
- CACNB4 (calcium voltage-gated channel auxiliary subunit beta 4)
- ASPH (aspartate beta-hydroxylase)
- BOK (BCL2 family apoptosis regulator BOK)
- CAV2 (caveolin 2)
- TUNAR (transmembrane neural differentiation associated intracellular calcium regulator)
- RYR2 (ryanodine receptor 2)
- YWHAE (tyrosine 3-monooxygenase/tryptophan 5-monooxygenase activation protein epsilon)
- ATP2B2 (ATPase plasma membrane Ca2+ transporting 2)
- HRC (histidine rich calcium binding protein)
- GPER1 (G protein-coupled estrogen receptor 1)
- ATP2B1 (ATPase plasma membrane Ca2+ transporting 1)
- GRID2IP (Grid2 interacting protein)
- CLN3 (CLN3 lysosomal/endosomal transmembrane protein, battenin)
- ITPR1 (inositol 1,4,5-trisphosphate receptor type 1)
- PLN (phospholamban)
- RYR1 (ryanodine receptor 1)
- TRPC5 (transient receptor potential cation channel subfamily C member 5)
- NPY (neuropeptide Y)
- CACNB2 (calcium voltage-gated channel auxiliary subunit beta 2)
- CALCA (calcitonin related polypeptide alpha)
- MYH7B (myosin heavy chain 7B)
- SLC35G1 (solute carrier family 35 member G1)
- TRPC7 (transient receptor potential cation channel subfamily C member 7)
- CALB1 (calbindin 1)
- HCRTR1 (hypocretin receptor 1)
- TRPC4 (transient receptor potential cation channel subfamily C member 4)
- TMEM64 (transmembrane protein 64)
- FZD9 (frizzled class receptor 9)
- CALCB (calcitonin related polypeptide beta)
- P2RX1 (purinergic receptor P2X 1)
- TRPC6 (transient receptor potential cation channel subfamily C member 6)
- SLC8A2 (solute carrier family 8 member A2)
- ATP2B4 (ATPase plasma membrane Ca2+ transporting 4)
- SLC8A3 (solute carrier family 8 member A3)
- CAV1 (caveolin 1)
- ATP2B3 (ATPase plasma membrane Ca2+ transporting 3)
- OSBPL2 (oxysterol binding protein like 2)
- CALB2 (calbindin 2)
- SLC8B1 (solute carrier family 8 member B1)
- TRPC1 (transient receptor potential cation channel subfamily C member 1)
- WNT5A (Wnt family member 5A)
- CDH23 (cadherin related 23)
- P2RY1 (purinergic receptor P2Y1)
- KCNH1 (potassium voltage-gated channel subfamily H member 1)
- F2 (coagulation factor II, thrombin)
- TSPOAP1 (TSPO associated protein 1)
- CNGB1 (cyclic nucleotide gated channel subunit beta 1)
- ADORA1 (adenosine A1 receptor)
- CNR1 (cannabinoid receptor 1)
- ADCY8 (adenylate cyclase 8)
- HCRTR2 (hypocretin receptor 2)
